Organism: Homo sapiens
Source: Harmonizome dataset CCLE Cell Line Gene CNV Profiles
Set type: cell line
Association: gene-cell line associations by copy number variation of gene across cell lines
Measurement: copy number variation by microarray

High copy number (5):
CDH4, HNRNPCL2, SNX29, PRAMEF10, PRAMEF4

Low copy number (144):
AOX2P ATP5F1EP2 MIR559 LILRA5 EXPH5 EPCAM SGPP2 SULT1A1 OR10T2 CD1E EFCAB12 RPL32P3 SLCO5A1 RAI2 FER1L6 BCL11B MSH2 USH2A MAG GRIK4 PPM1L UBASH3B CSMD2 RABGAP1L STK38
ANKRD11 ARHGAP24 TRG-AS1 PRSS1 PRSS2 ANGPT2 TPST1 PGPEP1L MTRNR2L6 KCNK12 PLCB1 TMEM178B NTM ARCN1 MIR4492 UPK2 DDX6 RPL23AP64 FOXR1 VPS11 H2AX C2CD2L HMBS DPAGT1 HYOU1
SLC37A4 TRAPPC4 MIR3656 RPS25 CENATAC MCPH1 TTC36 TMEM25 TREH PHLDB1 CXCR5 BCL9L NLRX1 NHERF4 ABCG4 HINFP MPZL2 CD3E CD3D CD3G UBE4A ATP5MG LOC100131626 IFT46 DRC12
MPZL3 SCN4B LINC00226 SCN2B IL10RA C1QTNF5 RNF26 THY1 MFRP USP2-AS1 USP2 FXYD6 OR4C45 MCAM BACE1 BACE1-AS CEP164 JAML ENTREP2 KMT2A FXYD6-FXYD2 FXYD2 RNF214 TARP CBL
TMEM132C CYP2A7 TRIM29 OAF MIRLET7A2 MIR100 APOA4 TMPRSS13 TLCD5 LOC649133 PCSK7 LOC100652768 TAGLN SIGLEC5 SIK3-IT1 APOC3 TMPRSS4 APOA5 ZPR1 POU2F3 LOC100132078 C11orf87 SIDT2 BLID MIR125B1
NECTIN1 BUD13 APOA1 MIR4491 POU2AF3 COLCA1 POU2AF2 FDX1 SC5D TBCEL RDX ARHGAP20 POU2AF1 PAFAH1B2 MIR34C HOATZ LAYN MIR34B MIR100HG

Set: CMLT1
disease: leukemia, T cell (Cell Line Ontology, CLO_0002527)
